glycoprotein biosynthetic process
Canis lupus familiaris, Gene Ontology annotations

The chemical reactions and pathways resulting in the formation of glycoproteins, a protein that contains covalently bound glycose (i.e. monosaccharide) residues; the glycose occurs most commonly as oligosaccharide or fairly small polysaccharide but occasionally as monosaccharide.

Identifier: GO:0009101
Synonyms: glycoprotein anabolism; glycoprotein biosynthesis; glycoprotein formation; glycoprotein synthesis
Parent terms: is a macromolecule biosynthetic process; is a glycoprotein metabolic process; is a carbohydrate derivative biosynthetic process
Child terms with annotated genes: protein N-linked glycosylation (81); N-glycan processing (17); protein O-linked glycosylation (107); protein C-linked glycosylation (1); proteoglycan biosynthetic process (45); protein post-translational transfer of dolichol-linked oligosaccharide (1); protein co-translational transfer of dolichol-linked oligosaccharide (2)
Aspect: biological process
Evidence codes: IBA biological aspect of ancestor; IDA direct assay; IEA electronic annotation; ISS sequence or structural similarity

Genes annotated directly (7):
- DDOST (dolichyl-diphosphooligosaccharide--protein glycosyltransferase non-catalytic subunit): involved in, IDA PMID:12887896
- NUS1 (NUS1 dehydrodolichyl diphosphate synthase subunit): involved in, IBA; IEA
- RPN1 (ribophorin I): involved in, IDA PMID:12887896; IEA
- FUT9 (fucosyltransferase 9): involved in, IEA; ISS
- B4GALT5 (beta-1,4-galactosyltransferase 5): involved in, IBA; IEA
- RPN2 (ribophorin II): involved in, IDA PMID:12887896
- DAD1 (defender against cell death 1): involved in, IDA PMID:12887896

Genes annotated directly: involved in, IEA (65):
STT3A, ST6GALNAC6, POFUT4, ST8SIA2, COG3, LOC476397, OSTC, ST8SIA4, UGGT1, ST6GALNAC4, LOC100684247, ST8SIA6, B4GALT2, ST6GALNAC2, ST6GALNAC5, FUT8, FUT4, ST6GAL1, POMGNT1, B3GALNT2, POFUT3, FUT7, B4GALT7, NPC1, ACCS,
A0A8I3RS29, B3GALT5, B3GNT4, B3GNT9, B4GALT6, ST8SIA1, UGGT2, B3GNT7, MGAT4B, SLC35G6, STT3B, ST3GAL2, ST8SIA3, EXTL1, MGAT5, ST8SIA5, B3GALNT1, EXTL3, B3GNT8, B3GALT2, B3GNT6, LOC111097775, B3GALT6, ST6GAL2, MGAT5B,
ALG2, EXT1, ST6GALNAC3, B3GNT3, B3GALT4, COG7, B4GAT1, LOC100684456, LOC100683242, FUT5, ST3GAL3, GCNT1, CRPPA, B4GALT4, B4GALT3

Genes annotated directly: involved in, IEA; IBA (6):
- LOC102156298 (CMP-N-acetylneuraminate-beta-galactosamide-alpha-2,3-sialyltransferase 2-like)
- ST3GAL1 (ST3 beta-galactoside alpha-2,3-sialyltransferase 1)
- ST3GAL4 (ST3 beta-galactoside alpha-2,3-sialyltransferase 4)
- ST3GAL5 (ST3 beta-galactoside alpha-2,3-sialyltransferase 5)
- ST3GAL6 (ST3 beta-galactoside alpha-2,3-sialyltransferase 6)
- ST6GALNAC1 (ST6 N-acetylgalactosaminide alpha-2,6-sialyltransferase 1)

Genes annotated directly: involved in, IBA (5):
- GMPPB (GDP-mannose pyrophosphorylase B)
- FKTN (fukutin)
- ALG1 (ALG1 chitobiosyldiphosphodolichol beta-mannosyltransferase)
- ALG3 (ALG3 alpha-1,3- mannosyltransferase)
- C24H20orf173 (chromosome 24 C20orf173 homolog)

Further genes annotated to more specific terms (138):
A0A8I3MG14, A0A8I3PHR6, A4GNT, ALG10, ALG11, ALG12, ALG14, ALG5, ALG6, ALG8, ALG9, ANGPT1, B3GAT1, B3GAT2, B3GAT3, B3GLCT, B4GALT1, C1GALT1C1, CHPF, CHPF2, CHST1, CHST10, CHST11, CHST12, CHST13,
CHST3, CHST7, CHST8, CHST9, CHSY1, CHSY3, COLGALT1, CSGALNACT1, CSGALNACT2, DERL3, DOLPP1, DPAGT1, DPM1, DPM2, DPY19L1, ENGASE, ENTPD5, ENTPD6, EOGT, FAM20B, FKRP, FUT2, FUT2B, GALNT1, GALNT10,
GALNT11, GALNT12, GALNT13, GALNT14, GALNT15, GALNT16, GALNT17, GALNT18, GALNT2, GALNT3, GALNT5, GALNT6, GALNT8, GALNT9, GALNTL6, GANAB, GANC, GFPT1, GFPT2, GLCE, GNPTAB, GORAB, GXYLT1, GXYLT2, HS2ST1,
HS3ST1, HS3ST2, HS3ST3A1, HS3ST5, HS3ST6, HS6ST1, KRTCAP2, LARGE1, LARGE2, LOC100682872, LOC102152620, LOC119868947, LOC119872320, LOC489516, LOC489707, MAGT1, MAN1C1, MAN2A1, MAN2A2, MGAT2, MGAT4A, MGAT4C, MGAT4D, MGAT4E, MGAT4F,
MOGS, MPDU1, NDST1, NDST2, NDST3, NDST4, OGT, OST4, PMM1, PMM2, POFUT1, POFUT2, POGLUT1, POGLUT2, POGLUT3, POMGNT2, POMK, POMT1, POMT2, PRKCSH, PXYLP1, RFT1, RXYLT1, SLC35B2, SRD5A3,
TET2, TET3, TMEM258, TMEM260, TMTC1, TMTC2, TMTC3, TMTC4, TUSC3, UBE2J1, XXYLT1, XYLT1, XYLT2
